Therapeutic Target Database, successful target

Drugs by highest clinical status
Approved: Virulizin (modulator)


Target: Natural killer cell activation (NKA)
